# RBMX (RNA binding motif protein X-linked)

Organism: Homo sapiens
Source: TFLink, small-scale evidence

Targets (8):
- JUND (JunD proto-oncogene, AP-1 transcription factor subunit): inferred by curator [TRRUST]; PMID 16707624, 29087512
- JUNB (JunB proto-oncogene, AP-1 transcription factor subunit): inferred by curator [TRRUST]; PMID 16707624, 29087512
- TXNIP (thioredoxin interacting protein): inferred by curator [TRRUST]; PMID 16707624, 29087512
- FOS (Fos proto-oncogene, AP-1 transcription factor subunit): inferred by curator [TRRUST]; PMID 16707624, 29087512
- KIT (KIT proto-oncogene, receptor tyrosine kinase): inferred by curator [TRRUST]; PMID 16707624, 29087512
- FOSL1 (FOS like 1, AP-1 transcription factor subunit): inferred by curator [TRRUST]; PMID 16707624, 29087512
- ROS1 (ROS proto-oncogene 1, receptor tyrosine kinase): inferred by curator [TRRUST]; PMID 16707624, 29087512
- EGR1 (early growth response 1): inferred by curator [TRRUST]; PMID 16707624, 29087512
